Bladder Squamous Cell Carcinoma
Homo sapiens, DisGeNET, all sources

UMLS: C0279681
Class: Neoplastic Process

Score below 0.1, mostly text-mined (13):
- BCL2 (BCL2 apoptosis regulator)
- CDKN2A (cyclin dependent kinase inhibitor 2A)
- GSTM1 (glutathione S-transferase mu 1)
- GSTM2 (glutathione S-transferase mu 2)
- KIT (KIT proto-oncogene, receptor tyrosine kinase)
- NME1 (NME/NM23 nucleoside diphosphate kinase 1)
- NTRK1 (neurotrophic receptor tyrosine kinase 1)
- PCNA (proliferating cell nuclear antigen)
- TERT (telomerase reverse transcriptase)
- UPK2 (uroplakin 2)
- CD274 (CD274 molecule)
- LOC110806263
- H3P10 (H3 histone pseudogene 10)
